Disease: Ichthyosis Exfoliativa
Species: Homo sapiens
Database: Rat Genome Database disease ontology annotations
Identifier: DOID:9004728
Synonyms: exfoliative ichthyosis
Parent terms: is a ichthyosis
Evidence codes: IAGP association of genotype and phenotype

Genes annotated directly (1):
- KRT2 (keratin 2): IAGP from ClinVar PMID:25741868
